Organism: Homo sapiens
Source: GenCC gene-disease validity submissions

Genes (1):
- COL1A1 (collagen type I alpha 1 chain): moderate (autosomal dominant, Ambry Genetics); definitive (autosomal dominant, ClinGen) PMID:15864348 PMID:17309652; strong (autosomal dominant, Labcorp Genetics (formerly Invitae)) PMID:6787897 PMID:15864348; supportive (autosomal dominant, Orphanet) PMID:22855962; 1 more

Disease: Caffey disease
Identifier: MONDO:0007244
